wybutosine biosynthetic process
Macaca mulatta, Gene Ontology annotations

The chemical reactions and pathways resulting in the formation of wybutosine, 3H-imidazo[1,2-alpha]purine-7-butanoic acid, 4,9-dihydro- alpha-[(methoxycarbonyl)amino]- 4,6-dimethyl-9-oxo- 3-beta-D-ribofuranosyl methyl ester, a modified nucleoside found in some tRNA molecules.

Identifier: GO:0031591
Synonyms: yW biosynthesis; yW biosynthetic process
Parent terms: is a tRNA modification; is a glycosyl compound biosynthetic process
Aspect: biological process
Evidence codes: IBA biological aspect of ancestor; IEA electronic annotation

Genes annotated directly (1):
- TYW5 (tRNA-yW synthesizing protein 5): involved in, IEA; IBA

Genes annotated directly: involved in, IBA (4):
- LCMT2 (leucine carboxyl methyltransferase 2)
- LOC703026 (S-adenosyl-L-methionine-dependent tRNA 4-demethylwyosine synthase TYW1)
- TYW2 (tRNA wybutosine-synthesizing protein 2)
- TYW3 (tRNA-yW synthesizing protein 3 homolog)
